Organism: Homo sapiens
Source: Probes & Drugs

Targets (4):
- PDE4A (phosphodiesterase 4A): biochemical pActivity 8.92
- PDE4B (phosphodiesterase 4B): biochemical pActivity 8.92
- PDE4C (phosphodiesterase 4C): biochemical pActivity 8.52
- PDE4D (phosphodiesterase 4D): inhibitor; biochemical pActivity 8.42

Compound: LEO 39652
